# Hemicrania migraine

Organism: Homo sapiens
Source: DisGeNET, all sources
Class: Disease or Syndrome

Score 0.3 or more (9):
- CALCA (calcitonin related polypeptide alpha)
- ESR1 (estrogen receptor 1)
- HTR2A (5-hydroxytryptamine receptor 2A)
- LRP1 (LDL receptor related protein 1)
- TGFBR2 (transforming growth factor beta receptor 2)
- FHL5 (four and a half LIM domains 5)
- PRDM16 (PR/SET domain 16)
- TRPM8 (transient receptor potential cation channel subfamily M member 8)
- SUGCT (succinyl-CoA:glutarate-CoA transferase)

UMLS: C0018984
